GO term: antigen processing and presentation of exogenous antigen
Species: Mus musculus
Database: Gene Ontology annotations
Description: The process in which an antigen-presenting cell expresses antigen (peptide or lipid) of exogenous origin on its cell surface in association with an MHC protein complex.
Identifier: GO:0019884
Synonyms: antigen presentation, exogenous antigen
Parent terms: is a antigen processing and presentation
Child terms with annotated genes: antigen processing and presentation of exogenous peptide antigen (32); antigen processing and presentation, exogenous lipid antigen via MHC class Ib (3)
Aspect: biological process
Evidence codes: IEA electronic annotation; IMP mutant phenotype; ISO sequence orthology

Genes annotated directly (4):
- Fcgr1 (Fc receptor, IgG, high affinity I): acts upstream of or within, IMP PMID:11911823
- Mr1 (major histocompatibility complex, class I-related): involved in, IEA; ISO
- Psme1 (proteasome (prosome, macropain) activator subunit 1 (PA28 alpha)): acts upstream of or within, IMP PMID:15944286 | involved in, IEA
- Psme2 (proteasome (prosome, macropain) activator subunit 2 (PA28 beta)): acts upstream of or within, IMP PMID:15944286 | involved in, IEA

Further genes annotated to more specific terms (34):
- Ap3b1 (adaptor-related protein complex 3, beta 1 subunit)
- Ap3d1 (adaptor-related protein complex 3, delta 1 subunit)
- B2m (beta-2 microglobulin)
- Cd1d1 (CD1d1 antigen)
- Cd74 (CD74 antigen (invariant polypeptide of major histocompatibility complex, class II antigen-associated))
- Clec4a1 (C-type lectin domain family 4, member a1)
- Clec4a2 (C-type lectin domain family 4, member a2)
- Clec4a3 (C-type lectin domain family 4, member a3)
- Clec4a4 (C-type lectin domain family 4, member a4)
- Ctse (cathepsin E)
- Ctss (cathepsin S)
- Fcer1g (Fc receptor, IgE, high affinity I, gamma polypeptide)
- Fcgr2b (Fc receptor, IgG, low affinity IIb)
- Fcgr3 (Fc receptor, IgG, low affinity III)
- H2-Aa (histocompatibility 2, class II antigen A, alpha)
- H2-Ab1 (histocompatibility 2, class II antigen A, beta 1)
- H2-DMa (histocompatibility 2, class II, locus DMa)
- H2-DMb1 (histocompatibility 2, class II, locus Mb1)
- H2-DMb2 (histocompatibility 2, class II, locus Mb2)
- H2-Ea (histocompatibility 2, class II antigen E alpha)
- H2-Eb1 (histocompatibility 2, class II antigen E beta)
- H2-K1 (histocompatibility 2, K1, K region)
- H2-M3 (histocompatibility 2, M region locus 3)
- H2-Oa (histocompatibility 2, O region alpha locus)
- H2-Ob (histocompatibility 2, O region beta locus)
- Ifi30 (interferon gamma inducible protein 30)
- Lgmn (legumain)
- Mfsd6 (major facilitator superfamily domain containing 6)
- Mpeg1 (macrophage expressed gene 1)
- Pikfyve (phosphoinositide kinase, FYVE type zinc finger containing)
- Tap2 (transporter 2, ATP-binding cassette, sub-family B (MDR/TAP))
- Tapbp (TAP binding protein)
- Traf6 (TNF receptor-associated factor 6)
- Unc93b1 (unc-93 homolog B1, TLR signaling regulator)
